Organism: Mus musculus
Source: miEAA, miRTarBase mature

microRNAs (20):
mmu-miR-106a-5p, mmu-miR-126a-3p, mmu-miR-146a-5p, mmu-miR-150-5p, mmu-miR-15a-5p, mmu-miR-16-5p, mmu-miR-17-3p, mmu-miR-17-5p, mmu-miR-20a-5p, mmu-miR-20b-5p, mmu-miR-29b-3p, mmu-miR-329-3p, mmu-miR-340-5p, mmu-miR-362-3p, mmu-miR-381-3p, mmu-miR-466f-3p, mmu-miR-466i-3p, mmu-miR-499-5p, mmu-miR-539-3p, mmu-miR-93-5p

microRNA set: Vegfa
